Organism: Homo sapiens
Source: Harmonizome dataset Pathway Commons Protein-Protein Interactions
Set type: interacting protein
Association: protein-protein associations from low-throughput or high-throughput protein-protein interaction data
Measurement: association by data aggregation

Genes (132):
AATF ADAR ADCY5 BRIX1 BYSL CDC5L DDX17 DDX3Y DDX41 DDX5 DDX50 DHX36 DHX57 DHX8 DHX9 DKC1 DLST EBNA1BP2 EEF1B2 FASTKD2 FBL FUS GADD45GIP1 H1-0 H1-4
HNRNPA0 HNRNPA1 HNRNPA2B1 HNRNPA3 HNRNPAB HNRNPD HNRNPF HNRNPH1 HNRNPH2 HNRNPH3 HNRNPK HNRNPL HNRNPLL HNRNPU HNRNPUL2 HP1BP3 HSPA1B IFIT5 IGF2BP1 IGF2BP3 ILF3 IQCH KPNA4 KRI1 KRR1
KYAT3 LARP1 LARP4 LARP4B LARP7 LRPPRC LTV1 MEPCE METTL17 MFAP2 MPG MRPL58 MSI2 NCBP1 NCBP2 NHP2 NOA1 NOB1 NOC3L NOL6 NOP10 NOP2 PHAX POP1 PPAN
PRPF19 PRPF3 PTBP1 PTCD1 PURA PWP1 RALY RBM14 RBM28 RBM34 RBMX RNASEH1 RPA1 RPA2 RPLP0 RPS3 RPS3A RRP12 RRP9 RRS1 SF3A1 SF3A2 SF3B2 SFPQ SND1
SNRNP70 SNRPA SNRPB SNRPB2 SNRPF SNRPG SNU13 SREK1 SRP14 SRP72 SRRM1 SRRT SRSF1 SSB STAU1 STRBP SURF6 TAF15 TCOF1 TGS1 TLN1 TRIM71 TSR1 TUT4 UPF1
XRN2 ZBTB11 ZC3H11A ZC3HAV1 ZDHHC17 ZFP36 ZNF346

Gene list: LIN28A
lin-28 homolog A (C. elegans).  (NCBI Entrez Gene Database, 79727)
Link: http://www.ncbi.nlm.nih.gov/gene/79727
